Phenotype: abnormal stationary movement
Species: Mus musculus
Database: Mouse Genome Informatics, Mammalian Phenotype annotations of single-gene genotypes
Description: altered ability or inability to change body posture or shift a body part
Identifier: MP:0001388
Synonyms: abnormal body part movement; stationary movement abnormalities
Parent terms: is a abnormal motor capabilities/coordination/movement
Child terms with annotated genes: abnormal head movements (182); abnormal eye movement (5); abnormal tail movements (31)

Genes whose perturbation gives this phenotype (25):
- Aff1 (AF4/FMR2 family, member 1): Aff1<Rob>/Aff1<+> PMID:10932191
- Cacna2d2 (calcium channel, voltage-dependent, alpha 2/delta subunit 2): Cacna2d2<du>/Cacna2d2<du> PMID:4177347
- Cdh23 (cadherin related 23 (otocadherin)): Cdh23<v-10J>/Cdh23<v-10J>; Cdh23<v>/Cdh23<v> PMID:5955164
- Chd7 (chromodomain helicase DNA binding protein 7): Chd7<Flo>/Chd7<+> PMID:15353999
- Clcn1 (chloride channel, voltage-sensitive 1): Clcn1<adr-mto5J>/Clcn1<adr-mto5J>
- Espn (espin): Espn<je>/Espn<je> PMID:5955164
- Fezf2 (Fez family zinc finger 2): Fezf2<tm1Hibi>/Fezf2<tm1Hibi> PMID:15188439
- H2-K1 (histocompatibility 2, K1, K region): H2-K<bm1>/H2-K<bm1> PMID:10386391
- Hgs (HGF-regulated tyrosine kinase substrate): Hgs<tn>/Hgs<tn>
- Hoxd10 (homeobox D10): Hoxd10<tm1Mrc>/Hoxd10<tm1Mrc> PMID:9409668; Hoxd10<tm1Mrc>/Hoxd10<+> PMID:9409668
- Htra2 (HtrA serine peptidase 2): Htra2<tm1Jdo>/Htra2<tm1Jdo> PMID:15509788
- Il6 (interleukin 6): Il6<tm1Poli>/Il6<tm1Poli> PMID:11006436
- Lgals3 (lectin, galactose binding, soluble 3): Lgals3<tm1Poi>/Lgals3<tm1Poi> PMID:29716523
- nm3: nm3/nm3 PMID:14966677
- nur19: nur19/nur19 PMID:12955145
- nur42: nur42/nur42
- nur44: nur44/nur44
- Park7 (Parkinson disease (autosomal recessive, early onset) 7): Park7<tm1Shn>/Park7<tm1Shn> PMID:17535435
- Pcca (propionyl-Coenzyme A carboxylase, alpha polypeptide): Pcca<tm1Tmiy>/Pcca<tm1Tmiy> PMID:11461925
- Pou4f1 (POU domain, class 4, transcription factor 1): Pou4f1<tm1Rsd>/Pou4f1<tm1Rsd> PMID:8955272
- Prkn (parkin RBR E3 ubiquitin protein ligase): Prkn<tm1Roo>/Prkn<tm1Roo> PMID:12915482
- Qki (quaking, KH domain containing RNA binding): Qki<qk-v>/Qki<qk-v> PMID:5955164
- Scyl1 (SCY1-like 1 (S. cerevisiae)): Scyl1<mdf>/Scyl1<mdf> PMID:7595654
- Snrpn (small nuclear ribonucleoprotein N): Snrpn<tm2Cbr>/Snrpn<+> PMID:9590284
- Uchl1 (ubiquitin carboxy-terminal hydrolase L1): Uchl1<gad>/Uchl1<gad> PMID:3340629

Further genes annotated to more specific terms (207):
Cacnb4, Mut1681, tmgc28, Gena401, Scn8a, Mhdaabe19, Glra1, Otx1, Nisch, Serpinb12, Mcoln3, Thbs2, nmf370, Grxcr1, nv, nur27, Cimap1d, tth, Fgf3, Atp2b1, nur41, Bloc1s6, Mut1602, nur21, Atp6v0a4,
Rbpjl, Mut1696, Opn4, Fnos2, Hmx2, Dst, Mhdaabe18, Mut1083, Tbx1, Sptbn4, Mut1679, Pcdh20, us, Nox3, Col1a1, nur26, mix, Atg4b, Bbn, Atp2b2, Rgsc23, nur51, Scn10a, Noxo1, Bmal1,
anx, Herc3, Mut1454, Slc25a13, baln3, Xic, cosa, Eya1, Foxi1, nur60, Dab1, Elmod1, Rgsc1152, nmf445, Ppfia2, Neurod1, Cdh8, Celsr1, Ap1g1, Unc5c, Srrm4, Gena135, nur25, baln, Bloc1s5,
Six1, Ankfn1, Sipa1, Bdnf, Otc, Pcdh15, Mafb, Gfi1, Pou4f3, Mut1556, Mut1264, cir, Pou4f2, Gy, Spta1, nur22, Whrn, nmf347, Otop1, Yipf1, Sox2, Maoa, Mut810, baln2, Otog,
nur28, Tmc1, Ndufs4, Fign, Ap3d1, Jag1, Tim, Sacc, Ephb2, Crsl, Cyba, Myo7a, Ctnna2, Pjvk, Ugt8a, Tnfaip1, nur74, Myo15a, Mut1064, Cgas, Kcne1, Tbx10, nd, Cplx2, Myo6,
Varc, Dfb, Wfs1, Lrig3, Tomt, Col2a1, Atp6v1b1, Cpap, Vangl2, Ttpa, Kcnq1, Wt, Pura, Ush1c, Ttll1, Whl, hb, Cachd1, Mir96, Mhdaabe10, Zeb1, Sele, Psap, Efnb2, Kctd1,
Elk4, co, Slc12a2, thd, Bhv32, Cars2, Nur37, nur57, Dclk1, sy, Drd3, Gena160, skax1, Mut960, Slc26a4, nur58, Ush1g, nur29, Rky, Lmx1a, Tmie, cod, Cm, Bloc1s4, nur47,
Nptn, Lhfpl5, Mhdaabe025, Ndufs3, Cacng2, Selp, Atf2, Gena342, Cadm1, Rem2, nmf356, S1pr2, Mut955, Tm13, Phex, Clic5, Ap3b1, eqlb, Marchf9, Pex2, Ftl1, nur59, Dnajb9, Pou3f4, Scn1a,
Lrp6, Grid2, Tbob, Scx, tictac, Clrn1, B4galnt3
